Transcription factor: PADI2 (peptidyl arginine deiminase 2)
Organism: Homo sapiens
Source: TFLink, small- and large-scale evidence (part 2 of 2)

Targets, continued:
MICAL1, MICAL2, MICAL3, MICALL1, MICOS13, MIDEAS, MIEF1, MIGA1, MIIP, MILR1, MINDY1, MINDY3, MINDY4, MINPP1, MIOS, MIPEP, MIR9-1HG, MIS12, MISO1, MIX23, MKNK1, MKRN3, MKS1, MLC1, MLEC,
MLF1, MLH3, MLKL, MLLT6, MLPH, MLST8, MLXIP, MMAA, MME, MMP16, MMP2, MMP20, MMP24, MMP28, MMP7, MMRN2, MMS19, MNAT1, MNDA, MNS1, MNT, MOCS3, MOG, MOGAT2, MOK,
MON1A, MON1B, MON2, MORC2, MORC3, MORF4L1, MORN1, MORN5, MOV10, MPC2, MPHOSPH8, MPHOSPH9, MPI, MPP2, MPP3, MPPE1, MPPED1, MPPED2, MPRIP, MPV17, MPZ, MR1, MRAP, MRAS, MRE11,
MREG, MRFAP1, MRGPRD, MRGPRE, MRLN, MRM1, MROH1, MROH2B, MROH5, MROH6, MROH8, MRPL11, MRPL13, MRPL19, MRPL22, MRPL24, MRPL27, MRPL32, MRPL42, MRPL46, MRPL47, MRPL9, MRPS11, MRPS22, MRPS27,
MRPS28, MRPS7, MRRF, MRTFB, MS4A1, MS4A13, MS4A15, MS4A5, MSANTD2, MSC, MSH3, MSH5, MSI1, MSI2, MSL1, MSL2, MSMB, MSR1, MSRB3, MSS51, MT-ND1, MT-ND5, MT1F, MT1M, MT2A,
MTA1, MTA2, MTAP, MTARC1, MTARC2, MTBP, MTCH1, MTCL1, MTCL2, MTCL3, MTFMT, MTG1, MTG2, MTHFD1, MTHFD1L, MTHFD2, MTHFS, MTHFSD, MTMR11, MTMR14, MTMR3, MTMR7, MTMR9, MTO1, MTR,
MTREX, MTRNR2L12, MTRNR2L8, MTRR, MTSS1, MTSS2, MTTP, MTURN, MTUS1, MUC12, MUC13, MUC19, MUC20, MUC3A, MUC4, MUC6, MUS81, MUSK, MVB12B, MX1, MX2, MXD1, MXRA7, MYADM, MYBL1,
MYBPC1, MYCBP2, MYCBPAP, MYD88, MYDGF, MYEF2, MYEOV, MYF5, MYG1, MYH10, MYH11, MYH9, MYL10, MYL11, MYL2, MYL4, MYL5, MYLIP, MYLK, MYLK2, MYNN, MYO10, MYO15A, MYO15B, MYO16,
MYO18A, MYO18B, MYO19, MYO1A, MYO1B, MYO1C, MYO1D, MYO1E, MYO1H, MYO5B, MYO5C, MYO9A, MYO9B, MYOCD, MYOCOS, MYOF, MYOM2, MYOT, MYPN, MYRIP, MYSM1, N4BP1, N4BP3, NAA25, NAA30,
NAA38, NAA40, NAALAD2, NACA, NACA2, NACAD, NADK2, NADSYN1, NAGA, NAGLU, NAGPA, NAIF1, NANOS1, NAP1L4, NARF, NAT1, NAT10, NAT16, NATD1, NAV1, NAV2, NAV3, NAXE, NBAS, NBEAL2,
NBN, NBPF1, NBPF3, NBR1, NCALD, NCAM1, NCAPD3, NCAPH, NCAPH2, NCBP2, NCBP2AS2, NCBP3, NCDN, NCEH1, NCF1, NCF2, NCK1, NCKAP1L, NCKAP5, NCKAP5L, NCLN, NCOA2, NCOA6, NCOR1, NCOR2,
NCSTN, NDE1, NDEL1, NDFIP1, NDFIP2, NDRG1, NDRG3, NDRG4, NDUFA12, NDUFA2, NDUFA7, NDUFA8, NDUFAF1, NDUFAF6, NDUFB1, NDUFB2, NDUFB4, NDUFB5, NDUFB9, NDUFC1, NDUFC2, NDUFC2-KCTD14, NDUFS1, NDUFS2, NDUFS3,
NDUFV1, NDUFV3, NEB, NEBL, NECAB1, NECAB2, NECAB3, NECTIN1, NECTIN3, NECTIN4, NEDD4, NEDD4L, NEDD9, NEIL1, NEK10, NEK11, NEK2, NEK3, NEK6, NEK7, NEK8, NEK9, NELFA, NELFCD, NELL1,
NELL2, NEMF, NENF, NES, NET1, NEU4, NEURL1, NEURL2, NEUROD4, NF1, NFASC, NFATC2, NFATC2IP, NFATC3, NFE2, NFE2L1, NFE2L2, NFE2L3, NFIA, NFKBIA, NFKBIL1, NFKBIZ, NFRKB, NFS1, NFU1,
NFYB, NFYC, NGB, NGFR, NGLY1, NGRN, NHERF2, NHLRC2, NHLRC4, NHP2, NIBAN1, NICN1, NID2, NIM1K, NIN, NIP7, NIPAL2, NIPBL, NIPSNAP3B, NIT1, NKAIN4, NKAPD1, NKIRAS1, NKPD1, NKX2-5,
NKX2-8, NKX6-3, NLGN1, NLGN4X, NLK, NLN, NLRC5, NLRP1, NLRP3, NLRP4, NLRP6, NLRX1, NMBR, NMD3, NME2, NME3, NME4, NME7, NME8, NME9, NMNAT2, NMNAT3, NMRAL1, NMRK1, NMT1,
NMT2, NMUR2, NNMT, NNT, NOA1, NOC3L, NOC4L, NOD2, NOL11, NOL4L, NOL6, NOP58, NOPCHAP1, NOS1, NOS1AP, NOS3, NOTCH2, NOTCH3, NOTCH4, NOTO, NOVA1, NOVA2, NOX4, NOX5, NOXA1,
NPAS2, NPAS4, NPAT, NPB, NPC1, NPEPL1, NPEPPS, NPLOC4, NPM1, NPM2, NPPA, NPPB, NPR1, NPR3, NPRL2, NPRL3, NPSR1, NPTN, NPW, NPY, NPY2R, NQO2, NR1H2, NR1H3, NR1I2,
NR2C1, NR2C2, NR2E3, NR2F1, NR2F2, NR2F6, NR3C1, NR4A1, NR5A1, NR5A2, NRBP1, NRBP2, NRDC, NRDE2, NRG1, NRG2, NRG3, NRG4, NRL, NRP1, NRP2, NRXN2, NRXN3, NSA2, NSD1,
NSD2, NSD3, NSFL1C, NSG1, NSMAF, NSMCE1, NSMCE2, NSUN3, NT5C1A, NT5C3A, NT5C3B, NT5DC2, NT5DC3, NTAQ1, NTM, NTMT1, NTN4, NTNG2, NTPCR, NTRK3, NTSR1, NUAK1, NUAK2, NUB1, NUCB2,
NUCLEOLIN, NUDCD2, NUDCD3, NUDT17, NUDT4, NUDT4B, NUDT5, NUDT7, NUFIP2, NUMA1, NUMB, NUP107, NUP133, NUP155, NUP160, NUP188, NUP210, NUP214, NUP35, NUP37, NUP42, NUP54, NUP85, NUP93, NUP98,
NUTM1, NVL, NXNL1, NXPE1, NXPE4, NXPH1, OAS1, OAS2, OAS3, OAT, OAZ3, OBSCN, OBSL1, OCC1, OCIAD2, OCLM, OCM, ODAD2, ODF2, ODF2L, ODF4, ODR4, OFCC1, OGA, OGDHL,
OGFOD2, OGFR, OGG1, OLA1, OLAH, OLFM1, OLFM2, OLFML2A, OLIG1, OLIG3, ONECUT1, ONECUT2, OPA1, OPALIN, OPCML, OPLAH, OPN3, OPRK1, OPRL1, OPRM1, OPTN, OR10AD1, OR10G7, OR10H1, OR10K1,
OR11L1, OR14A16, OR1F1, OR1J1, OR1J2, OR1J4, OR1L3, OR2B11, OR2B2, OR2G3, OR2H1, OR2T11, OR2T4, OR4D2, OR4D5, OR4S1, OR51Q1, OR52B6, OR56A5, OR5A1, OR5AP2, OR5BS1, OR5C1, OR5M10, OR6Q1,
OR7D4, OR8A1, OR8B3, OR8B8, OR8S1, ORC4, ORM1, ORMDL2, OS9, OSBP2, OSBPL10, OSBPL1A, OSBPL3, OSBPL5, OSBPL8, OSBPL9, OSCAR, OSCP1, OSER1, OSGIN1, OSGIN2, OSM, OSMR, OSR1, OSR2,
OST4, OSTF1, OTOA, OTOG, OTULINL, OVCH1, OXCT1, OXNAD1, OXR1, OXSR1, P2RX4, P2RX5, P2RY1, P2RY6, P3H1, P3H2, P3H3, P3H4, P4HA2, PA2G4, PAAF1, PABPC1, PABPC4, PACC1, PACRG,
PACS2, PADI2, PADI4, PAFAH1B1, PAFAH1B2, PAFAH2, PAG1, PAGE3, PAGE5, PAH, PAIP1, PAK1, PAK2, PAK4, PALB2, PALM2AKAP2, PALS2, PAM, PAMR1, PAN2, PANK1, PANK3, PANX3, PAPOLA, PAPOLB,
PAPPA, PAQR5, PAQR9, PARD6B, PARL, PARP1, PARP10, PARP12, PARP14, PARP15, PARP4, PARP6, PARP8, PARPBP, PARVA, PATJ, PAWR, PAX1, PAX2, PAX5, PAX6, PAX8, PAXX, PBK, PBLD,
PBX1, PBX3, PC, PCBP2, PCBP3, PCCB, PCDH1, PCDH15, PCDH17, PCDHA11, PCDHA13, PCDHAC1, PCDHB15, PCDHB16, PCDHGA11, PCDHGA12, PCDHGA3, PCDHGA7, PCDHGA8, PCDHGB6, PCDHGB7, PCDHGC4, PCDHGC5, PCED1A, PCED1B,
PCGF1, PCGF2, PCID2, PCLAF, PCLO, PCNP, PCNT, PCNX1, PCNX2, PCNX4, PCOLCE2, PCP4, PCSK1, PCSK1N, PCSK2, PCSK4, PCSK6, PCSK7, PCYOX1L, PCYT1A, PDAP1, PDCD10, PDCD11, PDCD5, PDCD6,
PDCD6IP, PDCD7, PDCL, PDE1B, PDE1C, PDE2A, PDE3A, PDE4B, PDE4C, PDE4D, PDE5A, PDE6A, PDE6G, PDE8A, PDE8B, PDE9A, PDGFD, PDGFRB, PDHX, PDIA5, PDILT, PDK4, PDLIM2, PDP1, PDP2,
PDPR, PDRG1, PDSS1, PDSS2, PDXK, PDZD2, PDZK1, PDZK1IP1, PDZRN4, PEA15, PEAK1, PECAM1, PECR, PEDS1, PEDS1-UBE2V1, PEG10, PELI2, PELI3, PELO, PELP1, PENK, PEPD, PERM1, PERP, PEX10,
PEX14, PEX19, PEX39, PEX5L, PEX6, PFAS, PFDN5, PFKFB2, PFKFB3, PFKM, PFKP, PFN2, PGA3, PGA5, PGAM1, PGAP2, PGAP3, PGBD5, PGF, PGGHG, PGLYRP3, PGM1, PGPEP1L, PGS1, PHACTR1,
PHACTR3, PHAF1, PHB1, PHC2, PHC3, PHEX, PHF1, PHF12, PHF14, PHF19, PHF20, PHF21A, PHF21B, PHF5A, PHGDH, PHKA2, PHLDA1, PHLDA3, PHLDB1, PHLDB2, PHLDB3, PHLPP2, PHOSPHO1, PHPT1, PHRF1,
PHTF2, PHYHD1, PHYHIPL, PHYKPL, PI4KA, PI4KB, PIAS1, PIAS2, PIAS3, PIAS4, PICK1, PIERCE2, PIEZO1, PIF1, PIGB, PIGC, PIGG, PIGH, PIGN, PIGP, PIGQ, PIGR, PIGS, PIGU, PIGW,
PIGX, PIH1D1, PIH1D2, PIK3AP1, PIK3CA, PIK3CB, PIK3R1, PIK3R2, PIK3R5, PIK3R6, PIKFYVE, PILRA, PIM2, PIMREG, PINK1, PINX1, PIP4K2A, PIP4K2C, PIP5K1A, PIP5K1B, PIP5KL1, PIPOX, PITPNC1, PITPNM1, PITPNM2,
PITPNM3, PITRM1, PITX3, PIWIL1, PIWIL2, PIWIL4, PJA2, PKD1, PKD1L1, PKD1L2, PKD2L2, PKHD1L1, PKIA, PKIG, PKM, PKMYT1, PKN1, PKN3, PKNOX2, PKP1, PKP2, PLA2G4C, PLA2G6, PLAAT1, PLAAT5,
PLAG1, PLAGL1, PLAT, PLAU, PLBD2, PLCB1, PLCB2, PLCB3, PLCB4, PLCD1, PLCD3, PLCD4, PLCE1, PLCG1, PLCG2, PLCH1, PLCXD2, PLD1, PLD3, PLD5, PLEC, PLEK2, PLEKHA5, PLEKHA6, PLEKHF1,
PLEKHG2, PLEKHG3, PLEKHG4, PLEKHG4B, PLEKHG5, PLEKHG7, PLEKHH1, PLEKHH2, PLEKHH3, PLEKHM1, PLEKHM2, PLEKHO1, PLG, PLIN1, PLIN3, PLK1, PLOD2, PLPBP, PLPP4, PLPP5, PLPPR1, PLPPR2, PLS1, PLSCR1, PLSCR2,
PLSCR3, PLSCR4, PLXNA2, PLXNC1, PLXND1, PMEL, PMF1, PMFBP1, PML, PMM2, PMS2, PNISR, PNKP, PNLIPRP1, PNLIPRP2, PNMA1, PNN, PNPLA1, PNPLA2, PNPLA6, PNPO, PNPT1, PNRC1, POC1B, POC5,
PODN, PODXL, POFUT1, POFUT2, POFUT4, POGK, POGLUT1, POGLUT3, POGZ, POLA1, POLA2, POLB, POLD3, POLE, POLE2, POLG, POLG2, POLK, POLN, POLR1A, POLR1C, POLR1H, POLR2A, POLR2D, POLR2G,
POLR2H, POLR2I, POLR2L, POLR2M, POLR3A, POLR3C, POLR3E, POLR3G, POLR3K, POLRMT, POM121L12, POM121L2, POMGNT1, POMT1, POMT2, PON1, PON2, POP1, POP4, POP5, POPDC2, POR, PORCN, POT1, POU2AF1,
POU2AF3, POU2F1, POU6F1, POU6F2, PPA2, PPARA, PPARG, PPARGC1B, PPAT, PPCDC, PPCS, PPDPFL, PPFIA1, PPFIA2, PPFIA3, PPFIBP1, PPFIBP2, PPHLN1, PPIE, PPIL3, PPIL4, PPIP5K2, PPM1A, PPM1D, PPM1E,
PPM1H, PPM1L, PPM1M, PPME1, PPOX, PPP1CA, PPP1CC, PPP1R12A, PPP1R12B, PPP1R13B, PPP1R16B, PPP1R17, PPP1R2, PPP1R26, PPP1R2C, PPP1R36, PPP1R3F, PPP1R3G, PPP1R7, PPP2CB, PPP2R1B, PPP2R2A, PPP2R2B, PPP2R2C, PPP2R2D,
PPP2R3B, PPP2R5A, PPP2R5C, PPP3CA, PPP3CB, PPP4R1, PPP4R2, PPP4R3B, PPP4R3C, PPP6R3, PPRC1, PPT1, PPWD1, PPY, PRAMEF18, PRC1, PRCC, PRCP, PRDM10, PRDM11, PRDM15, PRDM16, PRDM4, PRDM6, PRDM7,
PRDM9, PRDX2, PRELID2, PREX1, PREX2, PRICKLE1, PRICKLE4, PRIM1, PRIM2, PRKAA1, PRKAB1, PRKACB, PRKAG1, PRKCB, PRKCE, PRKCH, PRKCI, PRKCQ, PRKCSH, PRKCZ, PRKD2, PRKDC, PRKG1, PRKRA, PRLHR,
PRLR, PRM1, PRMT2, PRMT2IP, PRMT7, PRND, PROCR, PROM1, PROSER1, PROX1, PROX2, PRP4K, PRPF19, PRPF3, PRPF31, PRPF40B, PRPF6, PRPF8, PRPH, PRPH2, PRPS1L1, PRPSAP1, PRR11, PRR14, PRR14L,
PRR16, PRR23A, PRR23C, PRR29, PRR34, PRR35, PRR5L, PRR7, PRRC1, PRRC2A, PRRC2B, PRRC2C, PRRG1, PRRG4, PRRT1, PRRX1, PRRX2, PRSS16, PRSS22, PRSS23, PRSS3, PRSS35, PRSS38, PRSS46P, PRSS51,
PRSS55, PRTN3, PRUNE2, PRXL2A, PRXL2C, PSAP, PSD, PSD4, PSMA4, PSMA6, PSMB4, PSMB8, PSMC1, PSMC2, PSMC3IP, PSMC4, PSMD1, PSMD10, PSMD11, PSMD2, PSMD3, PSMD4, PSMD7, PSME3, PSME3IP1,
PSME4, PSMF1, PSMG1, PSMG4, PSORS1C1, PSPH, PSPN, PTCD2, PTCD3, PTCH1, PTCHD3, PTCHD4, PTDSS1, PTEN, PTER, PTGDS, PTGER1, PTGER2, PTGER4, PTGFRN, PTGIS, PTGR1, PTGR3, PTH2R, PTHLH,
PTK2, PTK2B, PTK7, PTOV1, PTP4A2, PTPN1, PTPN11, PTPN12, PTPN14, PTPN18, PTPN21, PTPN23, PTPN3, PTPN7, PTPN9, PTPRA, PTPRB, PTPRC, PTPRE, PTPRG, PTPRH, PTPRJ, PTPRR, PTPRU, PTS,
PTTG1IP, PTX3, PUF60, PUM1, PURA, PURB, PUS3, PUS7L, PVR, PWWP3A, PXDC1, PXDN, PXDNL, PXK, PXMP2, PXT1, PXYLP1, PYDC2, PYGL, PYGO2, PYM1, PYROXD1, PYROXD2, QNG1, QPCTL,
QRICH2, QSER1, QTGAL, QTMAN, QTRT2, R3HCC1, R3HCC1L, R3HDM2, RAB11A, RAB11FIP1, RAB11FIP4, RAB12, RAB14, RAB15, RAB21, RAB22A, RAB26, RAB29, RAB2A, RAB30, RAB34, RAB35, RAB36, RAB37, RAB39A,
RAB3C, RAB3IL1, RAB3IP, RAB40B, RAB4A, RAB5B, RAB5C, RAB6A, RAB6B, RAB7A, RAB7B, RAB8B, RABEP2, RABGAP1L, RABGEF1, RABGGTB, RABL3, RAC1, RAC3, RACGAP1, RAD1, RAD17, RAD21, RAD23B, RAD51,
RAD51B, RAD51C, RAD54B, RAD54L, RAD9A, RADIL, RAE1, RAF1, RAG1, RAI14, RALA, RALB, RALGAPA1, RALGDS, RALGPS1, RALY, RALYL, RAMP2, RAN, RANBP17, RANBP2, RANBP3, RANBP9, RANGAP1, RANGRF,
RAP1B, RAP1GAP, RAP1GAP2, RAP2B, RAPGEF2, RAPGEF3, RAPGEF4, RAPGEF5, RAPGEFL1, RARA, RARB, RARS1, RARS2, RASAL2, RASGRF2, RASGRP1, RASGRP2, RASGRP4, RASIP1, RASL12, RASSF2, RASSF3, RASSF4, RASSF8, RAX,
RB1CC1, RBBP8, RBCK1, RBFOX1, RBFOX2, RBFOX3, RBIS, RBKS, RBL2, RBM12, RBM12B, RBM15B, RBM17, RBM18, RBM19, RBM20, RBM22, RBM24, RBM25, RBM26, RBM28, RBM33, RBM38, RBM39, RBM4,
RBM45, RBM4B, RBM8A, RBMS2, RBMS3, RBP2, RBP4, RBPMS2, RBSN, RC3H1, RC3H2, RCAN1, RCAN3, RCBTB1, RCC1, RCC1L, RCCD1, RCN1, RCOR3, RCSD1, RD3, RD3L, RDH10, RDH12, RDH13,
RDH16, RDM1, RDX, REC114, RECK, RECQL, RECQL4, RECQL5, REDIC1, RELA, RELL2, RELN, RELT, REM1, REN, REP15, RER1, RERE, RESF1, RESP18, RETN, RETREG1, RETREG3, REV1, REXO1,
REXO2, RFC1, RFC2, RFC4, RFC5, RFESD, RFFL, RFK, RFLNA, RFPL3, RFX5, RFX8, RGCC, RGL2, RGMA, RGMB, RGN, RGS12, RGS13, RGS18, RGS19, RGS2, RGS20, RGS22, RGS3,
RGS4, RGS5, RGS6, RGS7, RGS8, RGS9, RGSL1, RHBDD1, RHBDD2, RHBDD3, RHBDF1, RHEX, RHOBTB1, RHOBTB3, RHOH, RHOJ, RHOQ, RHOT1, RHOV, RHPN2, RIBC2, RIC8B, RICTOR, RIDA, RIIAD1,
RILPL1, RIMBP2, RIMS2, RIN2, RING1, RINL, RIOK1, RIOK2, RIOX2, RIPK1, RIPOR1, RIPOR2, RIT1, RITA1, RLIG1, RMC1, RMDN1, RMDN2, RMDN3, RMND5B, RNASE1, RNASEH2C, RNASET2, RNF10, RNF111,
RNF13, RNF130, RNF138, RNF14, RNF141, RNF145, RNF157, RNF166, RNF167, RNF169, RNF182, RNF19A, RNF212, RNF213, RNF214, RNF216, RNF32, RNF34, RNF39, RNF41, RNF44, RNF7, RNF8, RNH1, RNLS,
RNMT, RNPS1, RO60, ROBO2, ROBO3, ROCK2, ROM1, ROPN1L, RORA, RORB, RORC, RP1, RP1L1, RP9, RPA2, RPA3, RPAP3, RPF2, RPGR, RPGRIP1, RPH3A, RPH3AL, RPIA, RPL13A, RPL15,
RPL22, RPL22L1, RPL23A, RPL26L1, RPL27, RPL28, RPL3, RPL30, RPL32, RPL35A, RPL36AL, RPL4, RPL6, RPL7, RPL7A, RPL7L1, RPL9, RPLP0, RPLP1, RPP30, RPRD1A, RPRD1B, RPRM, RPRML, RPS10,
RPS13, RPS18, RPS19BP1, RPS21, RPS23, RPS24, RPS25, RPS27, RPS27AP5, RPS3A, RPS6KA2, RPS6KB1, RPS6KC1, RPS6KL1, RPS9, RPTOR, RPUSD1, RPUSD4, RRAD, RRAGC, RRAS2, RRBP1, RREB1, RRN3, RRP12,
RRP1B, RRP8, RRS1, RSAD1, RSBN1L, RSKR, RSL24D1, RSPH14, RSPH9, RSPO2, RSRC1, RSRC2, RSRP1, RTBDN, RTF1, RTN1, RTN4, RTN4R, RTP1, RTP2, RTP3, RTP4, RUBCN, RUFY1, RUFY2,
RUFY4, RUNDC3A, RUNDC3B, RUNX1, RUNX1T1, RUSF1, RWDD2B, RXFP3, RXFP4, RXRB, RXRG, RYK, RYR1, RYR2, RYR3, S100A11, S100A12, S100A13, S100A2, S100A7, S100A7A, S100A9, S100B, S100Z, S1PR1,
SACK1A, SACK1C, SACK1D, SACK1E, SACM1L, SAFB, SAFB2, SAG, SALL4, SAMD10, SAMD12, SAMD14, SAMD15, SAMD4A, SAMD4B, SAMM50, SAP18, SAP30BP, SAP30L, SAR1B, SARDH, SARM1, SARNP, SARS2, SART3,
SATB1, SAXO1, SAXO4, SBK1, SBK3, SBNO2, SBSN, SC5D, SCAF11, SCAI, SCAMP1, SCAMP2, SCAMP4, SCAND1, SCAND3, SCARA5, SCARB2, SCARF1, SCEL, SCFD1, SCG3, SCG5, SCGB1D4, SCGB2B2, SCHIP1,
SCIN, SCMH1, SCML2, SCML4, SCN11A, SCN3B, SCN4B, SCN8A, SCN9A, SCNM1, SCNN1B, SCNN1D, SCOC, SCPEP1, SCRIB, SCRN1, SCUBE1, SCUBE2, SCYL1, SCYL2, SDC2, SDCBP, SDCCAG8, SDF2, SDHA,
SDHC, SDHD, SDK1, SDR16C5, SDR42E1, SDS, SEC11A, SEC13, SEC14L1, SEC14L2, SEC16B, SEC22C, SEC23A, SEC24C, SEC31B, SEC61A2, SEC61G, SEC62, SEC63, SECISBP2, SECTM1, SEL1L, SEL1L2, SEL1L3, SELE,
SELENBP1, SELENOF, SELENOP, SELENOT, SELENOW, SELPLG, SEMA3C, SEMA3E, SEMA4D, SEMA4G, SEMA5A, SEMA6A, SEMA6C, SEMA6D, SENP1, SENP2, SENP5, SENP6, SENP7, SEPTIN1, SEPTIN14, SEPTIN2, SEPTIN4, SEPTIN5, SEPTIN7,
SEPTIN8, SEPTIN9, SERAC1, SERBP1, SERGEF, SERINC4, SERP1, SERP2, SERPINA1, SERPINA10, SERPINA12, SERPINC1, SERPINF1, SERPING1, SERPINI1, SERTAD4, SESN3, SESTD1, SET, SETD1A, SETD2, SETD3, SETD4, SETD5, SETD7,
SETD9, SETDB1, SETX, SEZ6, SEZ6L2, SF1, SF3A2, SF3B1, SF3B2, SF3B3, SF3B4, SFI1, SFMBT2, SFPQ, SFR1, SFRP1, SFSWAP, SFT2D1, SFT2D2, SFTA2, SFTPA2, SFTPC, SFXN1, SFXN2, SFXN5,
SGCE, SGK1, SGK2, SGK3, SGMS1, SGO1, SGSM2, SGTA, SH2B3, SH2D2A, SH2D4B, SH3BGR, SH3BP1, SH3BP2, SH3BP4, SH3BP5, SH3D19, SH3PXD2A, SH3RF2, SH3TC2, SH3YL1, SHANK2, SHC4, SHCBP1L, SHD,
SHF, SHFL, SHISAL2B, SHKBP1, SHMT2, SHOC1, SHOX2, SHQ1, SHROOM4, SIAH2, SIDT1, SIDT2, SIGIRR, SIGLEC11, SIGLEC15, SIGLECL1, SIK3, SIL1, SIMC1, SINHCAF, SIPA1L1, SIPA1L2, SIPA1L3, SIRAL1, SIRAL2,
SIRT1, SIRT3, SIRT4, SIRT5, SIRT7, SIX1, SKAP1, SKAP2, SKIC8, SKIL, SKOR1, SKP1, SKP2, SLA, SLAMF1, SLAMF8, SLBP, SLC11A2, SLC12A1, SLC12A4, SLC12A5, SLC12A6, SLC12A7, SLC12A8, SLC12A9,
SLC13A2, SLC13A3, SLC13A5, SLC14A1, SLC15A2, SLC15A3, SLC15A4, SLC16A1, SLC16A10, SLC16A3, SLC16A4, SLC16A9, SLC17A1, SLC17A8, SLC19A1, SLC1A2, SLC1A6, SLC1A7, SLC20A1, SLC20A2, SLC22A11, SLC22A14, SLC22A2, SLC22A23, SLC22A5,
SLC22A6, SLC22A8, SLC23A1, SLC23A2, SLC24A1, SLC24A5, SLC25A10, SLC25A11, SLC25A16, SLC25A2, SLC25A20, SLC25A22, SLC25A23, SLC25A25, SLC25A26, SLC25A29, SLC25A3, SLC25A32, SLC25A36, SLC25A39, SLC25A44, SLC25A46, SLC26A1, SLC26A10P, SLC26A11,
SLC26A4, SLC26A7, SLC27A2, SLC27A5, SLC28A2, SLC2A13, SLC2A2, SLC2A4RG, SLC2A5, SLC2A8, SLC30A10, SLC30A2, SLC30A3, SLC30A4, SLC30A5, SLC30A8, SLC31A1, SLC33A1, SLC33A2, SLC35A1, SLC35A2, SLC35B1, SLC35B2, SLC35C1, SLC35E1,
SLC35E3, SLC35F2, SLC35F4, SLC35G1, SLC35H1, SLC36A1, SLC36A2, SLC36A3, SLC37A1, SLC38A1, SLC38A2, SLC38A4, SLC38A6, SLC38A9, SLC39A11, SLC39A4, SLC39A6, SLC39A7, SLC3A2, SLC41A1, SLC41A2, SLC41A3, SLC43A1, SLC44A1, SLC44A3,
SLC45A2, SLC46A1, SLC47A1, SLC48A1, SLC49A3, SLC4A11, SLC4A2, SLC4A7, SLC4A8, SLC51A, SLC5A1, SLC5A2, SLC60A1, SLC61A1, SLC66A1LP, SLC67A1, SLC68A1, SLC6A11, SLC6A12, SLC6A13, SLC6A15, SLC6A16, SLC6A20, SLC6A4, SLC6A5,
SLC6A9, SLC75A1, SLC7A14, SLC7A2, SLC7A3, SLC7A6, SLC7A7, SLC7A9, SLC8A3, SLC9A5, SLC9A7, SLC9B1, SLC9C1, SLC9D1, SLCO1A2, SLCO2B1, SLCO3A1, SLCO5A1, SLF1, SLF2, SLFN11, SLFN12L, SLFN13, SLFN14, SLFNL1,
SLIRP, SLIRP-OT1, SLIT1, SLIT2, SLIT3, SLITRK3, SLPI, SLTM, SLU7, SLX4, SLX9, SMAD3, SMAD4, SMAD5, SMAD7, SMAD9, SMAP1, SMARCA2, SMARCA4, SMARCAD1, SMARCAL1, SMARCB1, SMARCC2, SMARCD1, SMARCE1,
SMC4, SMC6, SMCO1, SMCO2, SMCO4, SMDT1, SMG1, SMG6, SMG7, SMG8, SMG9, SMIM15, SMIM20, SMIM32, SMIM35, SMIM36, SMKR1, SMOX, SMPD1, SMPD3, SMURF2, SMYD1, SMYD2, SMYD3, SNAP23,
SNAP25, SNAP29, SNAP47, SNAP91, SNAPC1, SNAPC5, SNCA, SNCG, SND1, SNED1, SNORC, SNRK, SNRNP200, SNRNP25, SNRNP27, SNRNP40, SNRPD3, SNRPE, SNRPF, SNRPN, SNTB1, SNTG1, SNU13, SNUPN, SNW1,
SNX1, SNX10, SNX13, SNX16, SNX21, SNX22, SNX27, SNX29, SNX30, SNX31, SNX33, SNX4, SNX5, SNX9, SOCS2, SOD1, SON, SORBS1, SORBS2, SORBS3, SORCS1, SORCS2, SORD, SORL1, SOS2,
SOSTDC1, SOX13, SOX2, SOX21, SOX30, SOX5, SOX9, SP100, SP110, SP140L, SP7, SP8, SP9, SPA17, SPACA3, SPACA6, SPACA9, SPAG1, SPAG16, SPAG17, SPAG5, SPAG7, SPAG8, SPAG9, SPARC,
SPAST, SPATA16, SPATA17, SPATA24, SPATA4, SPATA45, SPATC1, SPATS2, SPATS2L, SPC24, SPDL1, SPDYE4, SPECC1, SPEF2, SPEG, SPESP1, SPG11, SPG21, SPHK1, SPICE1, SPIDR, SPIN2A, SPINDOC, SPINK13, SPINT1,
SPINT3, SPIRE1, SPMAP2, SPMIP4, SPMIP9, SPNS3, SPOCK1, SPOCK2, SPON2, SPOP, SPOUT1, SPPL2B, SPPL3, SPRED3, SPRING, SPRR1A, SPRR4, SPRTN, SPRY1, SPRY4, SPRYD3, SPSB3, SPSB4, SPTA1, SPTAN1,
SPTBN4, SPTLC2, SPTSSA, SPTSSB, SPX, SPZ1, SQLE, SQOR, SQSTM1, SRA1, SRC, SRCAP, SRCIN1, SRD5A2, SREBF1, SRGAP1, SRGAP2, SRGAP3, SRI, SRL, SRM, SRP19, SRP54, SRP68, SRP72,
SRP9, SRPK1, SRPRA, SRRD, SRRM1, SRRM2, SRRM4, SRRT, SRSF1, SRSF11, SRSF2, SRSF3, SRSF4, SRSF5, SRSF9, SSB, SSBP4, SSH2, SSNA1, SSPN, SSR1, SSR2, SSR3, SSTR2, SSUH2,
SSX1, ST18, ST20, ST3GAL1, ST3GAL2, ST3GAL3, ST3GAL4, ST3GAL5, ST3GAL6, ST6GAL1, ST6GALNAC2, ST6GALNAC6, ST7L, ST8SIA1, ST8SIA4, ST8SIA6, STAB1, STAB2, STAC, STAG1, STAMBPL1, STARD13, STARD3, STARD5, STAT1,
STAT2, STAT3, STAT4, STAT5A, STAT5B, STAT6, STAU2, STC2, STIL, STIM1, STIM2, STIP1, STK10, STK11, STK17A, STK24, STK25, STK3, STK31, STK32A, STK32B, STK32C, STK36, STK38L, STK40,
STKLD1, STMN2, STMND1, STOML1, STON2, STPG1, STRADA, STRADB, STRAP, STRBP, STRIP1, STRN3, STRN4, STT3A, STUB1, STX11, STX16, STX18, STX1B, STX2, STX3, STX4, STX8, STXBP1, STXBP2,
STXBP3, STXBP6, STYX, STYXL2, SUB1, SUCLA2, SUCO, SULF1, SULF2, SULT1A2, SULT1C4, SULT2B1, SUMF2, SUMO3, SUN1, SUN3, SUOX, SUPT3H, SUPT6H, SURF1, SUSD1, SUSD3, SUSD4, SUV39H2, SUZ12,
SVEP1, SVIL, SVOP, SYBU, SYCP2, SYCP2L, SYK, SYMPK, SYN1, SYN2, SYN3, SYNE1, SYNE2, SYNGAP1, SYNGR2, SYNGR3, SYNJ2, SYNPO2L, SYNRG, SYS1, SYS1-DBNDD2, SYSRN, SYT10, SYT12, SYT15,
SYT16, SYT17, SYT5, SYT6, SYTL1, TAC3, TAC4, TACC1, TACC3, TACO1, TADA2B, TAF11L14, TAF13, TAF15, TAF2, TAF3, TAF8, TAF9, TAF9B, TAFA2, TAGLN3, TALDO1, TAMALIN, TANC1, TANC2,
TANGO6, TAOK3, TAP1, TAP2, TARBP1, TARDBP, TARS1, TARS2, TARS3, TAS2R41, TASOR2, TATDN1, TATDN2, TATDN3, TAX1BP1, TBC1D1, TBC1D10A, TBC1D12, TBC1D15, TBC1D21, TBC1D23, TBC1D24, TBC1D25, TBC1D28, TBC1D2B,
TBC1D30, TBC1D31, TBC1D5, TBC1D9B, TBCCD1, TBCD, TBCEL, TBCK, TBK1, TBKBP1, TBL1XR1, TBX19, TBX2, TBX20, TBX3, TBX4, TC2N, TCAF1, TCAIM, TCEA2, TCEANC, TCEANC2, TCERG1, TCF12, TCF19,
TCF21, TCF23, TCF24, TCF25, TCF4, TCF7, TCFL5, TCHP, TCIRG1, TCL1A, TCL1B, TCOF1, TCP11, TCP11L1, TCP11L2, TCTN1, TCTN2, TCTN3, TDG, TDP1, TDP2, TDRD10, TDRD12, TDRD5, TDRD6,
TDRD9, TDRKH, TEAD1, TEAD3, TECPR1, TECPR2, TECR, TEF, TEFM, TEKT1, TEKT2, TEKT3, TEKT5, TEN1, TENM2, TENM4, TENT4A, TERB2, TERF1, TERT, TESC, TESK1, TESK2, TESPA1, TET2,
TET3, TEX14, TEX2, TEX29, TEX35, TEX38, TEX48, TEX53, TEX9, TF, TFAP2A, TFCP2, TFDP2, TFEB, TFIP11, TFPI, TFR2, TFRC, TG, TGDS, TGFB1, TGFB1I1, TGFB2, TGFB3, TGFBR1,
TGFBR3, TGFBRAP1, TGIF1, TGIF2, TGM5, THADA, THAP11, THAP12, THAP2, THBS1, THBS3, THBS4, THG1L, THOC5, THSD4, THSD7A, TIA1, TIAL1, TIAM1, TIAM2, TIGD2, TIGD3, TIGD7, TIGIT, TIMD4,
TIMELESS, TIMM10, TIMM17A, TIMM23B, TIMM44, TIMM8B, TIMMDC1, TIMP2, TINAGL1, TIPARP, TIPE3, TIRAP, TJAP1, TJP1, TK2, TKFC, TKT, TLCD1, TLCD3B, TLE3, TLE4, TLE5, TLE7, TLK2, TLN1,
TLN2, TLR4, TLR5, TLX1, TLX2, TLX3, TM2D2, TM2D3, TM4SF1, TM4SF19, TM4SF20, TM7SF2, TM9SF4, TMBIM1, TMC2, TMC3, TMC6, TMC7, TMC8, TMCC1, TMCC3, TMCO1, TMCO4, TMCO5A, TMCO6,
TMED3, TMED5, TMED6, TMED9, TMEM101, TMEM106A, TMEM106B, TMEM106C, TMEM108, TMEM109, TMEM114, TMEM117, TMEM120A, TMEM120B, TMEM121B, TMEM123, TMEM128, TMEM132B, TMEM132C, TMEM132D, TMEM132E, TMEM134, TMEM150B, TMEM177, TMEM179B,
TMEM184B, TMEM196, TMEM209, TMEM210, TMEM212, TMEM215, TMEM217, TMEM218, TMEM229B, TMEM231, TMEM232, TMEM233, TMEM237, TMEM238, TMEM243, TMEM247, TMEM248, TMEM254, TMEM258, TMEM26, TMEM263, TMEM266, TMEM267, TMEM268, TMEM273,
TMEM37, TMEM39A, TMEM41A, TMEM41B, TMEM44, TMEM45B, TMEM50B, TMEM59, TMEM62, TMEM63B, TMEM64, TMEM67, TMEM68, TMEM70, TMEM72, TMEM78, TMEM79, TMEM81, TMEM87A, TMEM8B, TMEM9, TMEM91, TMEM92, TMEM97, TMEM98,
TMIGD2, TMIGD3, TMOD1, TMOD2, TMOD3, TMOD4, TMPRSS13, TMPRSS2, TMPRSS3, TMPRSS4, TMPRSS5, TMPRSS9, TMTC1, TMTC2, TMTC3, TMX2, TNC, TNFAIP2, TNFAIP3, TNFAIP8, TNFRSF10B, TNFRSF13C, TNFRSF17, TNFRSF1A, TNFSF10,
TNFSF13, TNFSF15, TNFSF8, TNIK, TNIP1, TNIP2, TNK1, TNK2, TNNC1, TNNC2, TNPO2, TNR, TNRC6A, TNRC6C, TNS2, TNS3, TNXB, TOGARAM1, TOM1L1, TOM1L2, TOMM20, TOMM40L, TOMM6, TOMM7, TONSL,
TOP1, TOP1MT, TOP3A, TOP3B, TOP6BL, TOPAZ1, TOPBP1, TOR1A, TOR1AIP1, TOX, TOX2, TOX3, TP53AIP1, TP53BP1, TP53BP2, TP53I13, TP53INP1, TP53INP2, TPBGL, TPCN1, TPCN2, TPD52, TPGS1, TPH2, TPM1,
TPM3, TPM4, TPO, TPP1, TPP2, TPR, TPRG1, TPRG1L, TPRN, TPST1, TPTE, TPTE2, TRA2A, TRA2B, TRADD, TRAF1, TRAF3IP2, TRAF4, TRAF5, TRAIP, TRAK1, TRANK1, TRAPPC10, TRAPPC11, TRAPPC12,
TRAPPC13, TRAPPC2, TRAPPC2B, TRAPPC4, TRAPPC8, TRAPPC9, TRBJ1-2, TRBJ1-3, TRBV10-2, TRBV11-1, TRBV4-1, TRDMT1, TREH, TREM2, TREML2, TRGJ1, TRGJP, TRGJP1, TRGJP2, TRGV1, TRGV2, TRGV4, TRGV5, TRGV8, TRHDE,
TRHR, TRIM15, TRIM16L, TRIM17, TRIM27, TRIM28, TRIM29, TRIM31, TRIM32, TRIM33, TRIM35, TRIM37, TRIM40, TRIM41, TRIM46, TRIM47, TRIM59, TRIM6, TRIM6-TRIM34, TRIM64C, TRIM66, TRIM67, TRIM68, TRIM7, TRIM74,
TRIM9, TRIO, TRIOBP, TRIP10, TRIP11, TRIP12, TRIP13, TRIP4, TRMT10C, TRMT1L, TRMT44, TRMT5, TRMT6, TRMU, TRNP1, TRNT1, TRPM1, TRPM2, TRPM6, TRPM7, TRPM8, TSACC, TSC2, TSC22D1, TSEN2,
TSEN54, TSGA10IP, TSHR, TSHZ1, TSHZ2, TSHZ3, TSLIG2, TSLP, TSNAX, TSPAN10, TSPAN11, TSPAN14, TSPAN15, TSPAN18, TSPAN19, TSPAN3, TSPAN31, TSPAN33, TSPAN4, TSPAN7, TSPAN9, TSPEAR, TSPO, TSPOAP1, TSSK1B,
TSSK3, TSTD2, TTBK1, TTC1, TTC12, TTC13, TTC14, TTC17, TTC21A, TTC22, TTC23, TTC23L, TTC24, TTC3, TTC33, TTC39A, TTC7A, TTC7B, TTC9, TTC9C, TTI1, TTLL10, TTLL11, TTLL2, TTLL3,
TTLL4, TTLL5, TTLL6, TTLL9, TTPA, TTR, TUBA1A, TUBA1C, TUBA8, TUBB2B, TUBD1, TUBGCP4, TUBGCP5, TUBGCP6, TUFM, TULP1, TUT4, TVP23B, TWIST1, TWSG1, TXLNB, TXN, TXNDC11, TXNDC15, TXNDC5,
TXNDC9, TXNIP, TXNL4B, TXNRD1, TXNRD3, TYRO3, TYW2, U2AF2, U2SURP, UACA, UAP1, UBA5, UBA52, UBA6, UBAC1, UBAC2, UBAP1, UBAP2, UBAP2L, UBASH3B, UBE2B, UBE2D2, UBE2E1, UBE2F, UBE2G2,
UBE2H, UBE2I, UBE2L5, UBE2N, UBE2O, UBE2T, UBE2V2, UBE2Z, UBE3A, UBE3B, UBE4A, UBL5, UBL7, UBP1, UBR1, UBR2, UBR4, UBR5, UBR7, UBTF, UBXN10, UBXN11, UBXN7, UBXN8, UCHL5,
UCK1, UCK2, UCMA, UFC1, UGP2, UGT1A1, UGT3A2, UGT8, UHMK1, UIMC1, ULK1, ULK2, ULK4, UMAD1, UNC119B, UNC45A, UNC45B, UNC5CL, UNC5D, UNC79, UNC93B1, UNK, UNKL, UPF1, UPF3A,
UPK1A, UPK1B, UPP1, UQCC1, UQCR11, UQCRC2, URB1, URB2, URGCP, URGCP-MRPS24, UROS, USF1, USF2, USF3, USH2A, USP1, USP10, USP13, USP15, USP19, USP20, USP21, USP25, USP28, USP29,
USP30, USP31, USP32, USP33, USP35, USP36, USP39, USP4, USP43, USP44, USP45, USP46, USP48, USP49, USP50, USP53, USP54, USP7, USP8, UTP18, UTP25, UTP4, UTS2B, UVRAG, UXS1,
VAMP3, VAMP4, VAPB, VARS2, VASH2, VAT1L, VAV1, VAV2, VAV3, VAX2, VCAN, VCF1, VCP, VDAC2, VDAC3, VDR, VEGFA, VEGFB, VEPH1, VEZF1, VEZT, VGLL3, VGLL4, VILL, VIPAS39,
VIPR1, VIRMA, VMA12, VMP1, VOPP1, VPS11, VPS13A, VPS13C, VPS16, VPS25, VPS26A, VPS26B, VPS26C, VPS33A, VPS33B, VPS35, VPS35L, VPS37A, VPS37B, VPS37D, VPS39, VPS41, VPS45, VPS51, VPS52,
VPS8, VRK1, VRK3, VSIG10, VSIG8, VSTM2A, VSTM2L, VSTM4, VSX2, VTI1A, VTN, VWA3A, VWA5A, VWA7, VWDE, VXN, WAPL, WARS1, WARS2, WAS, WASF1, WASHC3, WASHC4, WASHC5, WBP1L,
WBP2NL, WDR19, WDR20, WDR25, WDR26, WDR27, WDR31, WDR36, WDR37, WDR38, WDR43, WDR48, WDR49, WDR53, WDR54, WDR55, WDR59, WDR6, WDR62, WDR72, WDR73, WDR74, WDR75, WDR76, WDR81,
WDR83, WDR89, WDR90, WDR91, WDSUB1, WEE1, WFDC1, WFDC12, WFDC13, WFDC2, WFDC5, WFDC8, WFS1, WHAMM, WHR1, WHRN, WIF1, WIPF1, WIPF3, WIPI2, WNK2, WNK4, WNT10A, WNT11, WNT4,
WNT5A, WNT5B, WNT7A, WNT8A, WNT8B, WRAP73, WSB1, WSB2, WSCD1, WSCD2, WWC1, WWOX, WWP1, WWP2, WWTR1, XDH, XIAP, XKR4, XKR6, XKR9, XPO1, XPO4, XPO5, XPO6, XPOT,
XPR1, XRCC1, XRCC3, XRCC4, XRN1, XRRA1, XXYLT1, XYLB, XYLT1, YAE1, YAF2, YAP1, YARS1, YEATS2, YIF1A, YIF1B, YIPF3, YJU2B, YLPM1, YOD1, YPEL4, YTHDF2, YTHDF3, YWHAG, YWHAZ,
YY1, YY1AP1, YY2, ZAP70, ZAR1, ZBBX, ZBED8, ZBTB1, ZBTB10, ZBTB11, ZBTB20, ZBTB26, ZBTB3, ZBTB32, ZBTB34, ZBTB35, ZBTB37, ZBTB38, ZBTB4, ZBTB40, ZBTB41, ZBTB43, ZBTB44, ZBTB6, ZBTB7B,
ZBTB7C, ZBTB9, ZC2HC1A, ZC2HC1C, ZC3H11A, ZC3H12D, ZC3H14, ZC3H18, ZC3H7A, ZCCHC2, ZCCHC24, ZCCHC8, ZDHHC1, ZDHHC11, ZDHHC11B, ZDHHC14, ZDHHC16, ZDHHC17, ZDHHC20, ZDHHC22, ZDHHC23, ZDHHC3, ZEB2, ZFAND1, ZFAND2A,
ZFAND4, ZFAND6, ZFAT, ZFC3H1, ZFHX2, ZFHX4, ZFP14, ZFP30, ZFP64, ZFP90, ZFP91, ZFP91-CNTF, ZFPL1, ZFPM2, ZFR, ZFTRAF1, ZFYVE1, ZFYVE16, ZFYVE21, ZFYVE27, ZFYVE28, ZGPAT, ZGRF1, ZHX1, ZHX1-C8orf76,
ZHX2, ZHX3, ZIC1, ZIC2, ZIC4, ZKSCAN2, ZKSCAN3, ZKSCAN7, ZKSCAN8, ZMAT2, ZMAT3, ZMAT4, ZMAT5, ZMYM4, ZMYM6, ZMYND10, ZMYND11, ZMYND12, ZMYND19, ZNF106, ZNF107, ZNF114, ZNF117, ZNF124, ZNF143,
ZNF154, ZNF16, ZNF19, ZNF195, ZNF197, ZNF20, ZNF200, ZNF202, ZNF207, ZNF213, ZNF214, ZNF215, ZNF217, ZNF22, ZNF226, ZNF23, ZNF232, ZNF235, ZNF239, ZNF254, ZNF257, ZNF26, ZNF264, ZNF267, ZNF273,
ZNF276, ZNF280D, ZNF3, ZNF300, ZNF311, ZNF316, ZNF320, ZNF322, ZNF326, ZNF331, ZNF334, ZNF343, ZNF345, ZNF346, ZNF347, ZNF35, ZNF365, ZNF37A, ZNF385B, ZNF385D, ZNF391, ZNF407, ZNF41, ZNF414, ZNF417,
ZNF433, ZNF439, ZNF445, ZNF451, ZNF454, ZNF462, ZNF471, ZNF485, ZNF487, ZNF491, ZNF492, ZNF493, ZNF496, ZNF506, ZNF512B, ZNF516, ZNF517, ZNF518A, ZNF532, ZNF540, ZNF551, ZNF556, ZNF566, ZNF568, ZNF57,
ZNF571, ZNF572, ZNF579, ZNF581, ZNF587, ZNF589, ZNF592, ZNF593, ZNF598, ZNF605, ZNF608, ZNF615, ZNF620, ZNF621, ZNF622, ZNF630, ZNF639, ZNF641, ZNF66, ZNF660, ZNF662, ZNF665, ZNF667, ZNF668, ZNF675,
ZNF677, ZNF678, ZNF679, ZNF682, ZNF683, ZNF684, ZNF687, ZNF689, ZNF692, ZNF699, ZNF7, ZNF704, ZNF706, ZNF714, ZNF718, ZNF722, ZNF736, ZNF740, ZNF75A, ZNF761, ZNF763, ZNF764, ZNF772, ZNF774, ZNF778,
ZNF785, ZNF790, ZNF81, ZNF814, ZNF821, ZNF827, ZNF83, ZNF830, ZNF839, ZNF84, ZNF844, ZNF846, ZNF85, ZNF875, ZNF891, ZNF92, ZNF99, ZNFX1, ZNG1C, ZNG1E, ZNHIT3, ZNRF1, ZNRF2, ZP1, ZP2,
ZP3, ZPBP, ZPBP2, ZSCAN12, ZSCAN18, ZSCAN21, ZSCAN23, ZSCAN29, ZSCAN30, ZSCAN31, ZSCAN32, ZSCAN9, ZSWIM1, ZWILCH, ZWINT, ZYX
